GO term: ciliary neurotrophic factor binding
Species: Gallus gallus
Database: Gene Ontology annotations
Description: Binding to the cytokine ciliary neurotrophic factor.
Identifier: GO:0070119
Synonyms: CNTF binding
Parent terms: is a cytokine binding
Aspect: molecular function
Evidence codes: IEA electronic annotation

Genes annotated directly (1):
- IL6R (interleukin 6 receptor): enables, IEA
